Organism: Homo sapiens
Source: Harmonizome dataset TargetScan Predicted Conserved microRNA Targets
Set type: microRNA
Association: target gene-microRNA associations predicted using conserved miRNA seed sequences
Measurement: association by computational motif search

Genes (13):
- BDNF (brain derived neurotrophic factor)
- MEF2A (myocyte enhancer factor 2A)
- RAP2B (RAP2B, member of RAS oncogene family)
- HCN4 (hyperpolarization activated cyclic nucleotide gated potassium channel 4)
- COL12A1 (collagen type XII alpha 1 chain)
- KPNA1 (karyopherin subunit alpha 1)
- CUX1 (cut like homeobox 1)
- DAB2IP (DAB2 interacting protein)
- MID1IP1 (MID1 interacting protein 1)
- KCMF1 (potassium channel modulatory factor 1)
- PEA15 (proliferation and apoptosis adaptor protein 15)
- SCRT1 (scratch family transcriptional repressor 1)
- TEAD1 (TEA domain transcription factor 1)

Set: hsa-miR-933
microRNA 933. microRNAs (miRNAs) are short (20-24 nt) non-coding RNAs that are involved in post-transcriptional regulation of gene expression in multicellular organisms by affecting both the stability and translation of mRNAs. miRNAs are transcribed by RNA polymerase II as part of capped and polyadenylated primary transcripts (pri-miRNAs) that can be either protein-coding or non-coding. The primary transcript is cleaved by the Drosha ribonuclease III enzyme to produce an approximately 70-nt stem-loop precursor miRNA (pre-miRNA), which is further cleaved by the cytoplasmic Dicer ribonuclease to generate the mature miRNA and antisense miRNA star (miRNA*) products. The mature miRNA is incorporated into a RNA-induced silencing complex (RISC), which recognizes target mRNAs through imperfect base pairing with the miRNA and most commonly results in translational inhibition or destabilization of the target mRNA. The RefSeq represents the predicted microRNA stem-loop. [provided by RefSeq, Sep 2009] (NCBI Entrez Gene Database, 100126350)
Link: http://www.targetscan.org/cgi-bin/targetscan/vert_70/targetscan.cgi?mirg=hsa-miR-933
